dioxygenase activity
Escherichia coli K-12, Gene Ontology annotations

Catalysis of the incorporation of both atoms of molecular oxygen (O2) into the substrate.

Identifier: GO:0051213
Parent terms: is a oxidoreductase activity
Child terms with annotated genes: oxidoreductase activity, acting on single donors with incorporation of molecular oxygen, incorporation of two atoms of oxygen (3); 2-oxoglutarate-dependent dioxygenase activity (5); oxidoreductase activity, acting on paired donors, with incorporation or reduction of molecular oxygen, NAD(P)H as one donor, and incorporation of two atoms of oxygen into one donor (5)
Aspect: molecular function
Evidence codes: IBA biological aspect of ancestor; IDA direct assay; IEA electronic annotation

Genes annotated directly (3):
- alkB (DNA oxidative demethylase): enables, IDA PMID:12226667
- ygiD (4,5-DOPA dioxygenase extradiol): enables, IEA
- yhaK (bicupin-related protein): enables, IBA

Further genes annotated to more specific terms (11):
glaH, hcaC, hcaD, hcaE, hcaF, hmp, mhpB, roxA, tauD, ybiX, yhhW
